Electron Transport Chain WP542
Drosophila melanogaster, FlyEnrichr library WikiPathways 2018

Set type: genes taking part in a curated pathway

Genes (25):
ATPsynbeta, blw, CG10731, CG40472, COX6B, cype, mt:Cyt-b, ND-13A, ND-13B, ND-30, ND-39, ND-49L, ND-51L2, ND-75, ND-ACP, ND-AGGG, ND-B12, ND-B14, ND-B18, ox, SdhA, SdhBL, SdhD, Surf1, UQCR-Q
